Organism: Caenorhabditis elegans
Source: WormEnrichr library GO Molecular Function 2018
Set type: genes annotated to a Gene Ontology molecular function

Genes (210):
agt-1, aha-1, ahr-1, aptf-3, aptf-4, arid-1, athp-2, baf-1, blmp-1, brc-2, bro-1, C08F8.2, C09F5.3, C27F2.10, camt-1, cdt-1, ceh-16, ceh-20, ceh-21, ceh-22, ceh-34, ceh-37, ceh-38, ceh-39, ceh-48,
ceh-49, cep-1, ces-1, cfi-1, che-1, cku-70, cku-80, cky-1, com-1, cps-6, crn-1, crn-4, crn-5, daf-12, daf-16, ddb-1, dpy-27, dscc-1, dve-1, dxbp-1, egl-27, egl-38, egl-44, elt-2, elt-4,
eor-1, ercc-1, evl-18, exo-1, F21D5.5, F35H10.5, F44B9.8, fan-1, fax-1, fkh-6, flh-1, flh-2, flh-3, fos-1, gen-1, gldi-11, grh-1, gtf-2H4, him-1, him-14, him-3, him-6, hira-1, his-11, his-3,
his-35, his-39, his-4, his-41, his-48, hlh-14, hlh-2, hlh-25, hlh-27, hlh-3, hmg-5, hpr-17, hsf-1, htas-1, htz-1, jmjd-3.1, jmjd-3.2, jmjd-3.3, jun-1, K02F3.12, K04C2.2, lag-1, let-381, let-391, let-526,
lin-1, lin-14, lin-22, lin-31, lin-32, lin-39, lin-9, lonp-1, mau-2, mcm-10, mdl-1, med-1, mef-2, mlh-1, mrt-1, mrt-2, msh-2, msh-5, msh-6, mtss-1, mxl-1, myrf-1, myrf-2, nfi-1, nfyc-1,
nhr-6, nhr-67, nlp-31, nob-1, npp-19, nsy-7, pat-9, pha-4, phm-2, plp-1, plp-2, pms-2, pole-1, pop-1, pot-2, pri-1, pri-2, R03H10.6, rad-50, rad-51, rcq-5, rec-8, rfc-1, rfc-2, rfc-3,
rfc-4, rha-1, rpa-1, rpa-2, rpb-4, rpb-7, rps-3, saeg-2, scc-1, scc-3, scrt-1, sdc-3, sel-7, sem-2, skn-1, snai-1, snpc-1.1, snpc-1.2, snpc-1.3, sox-3, spo-11, sta-1, syd-9, szy-5, T23G4.2,
T24C4.5, taf-1, taf-12, taf-13, taf-2, taf-4, tbx-35, tbx-8, tbx-9, tdp-1, tdpo-1, tdpt-1, tim-1, tipn-1, tra-1, twnk-1, ubc-1, unc-120, unc-30, unc-86, unc-98, utx-1, vab-15, wrn-1, xpa-1,
xpc-1, xpd-1, xpf-1, xpg-1, Y43C5A.3, Y56A3A.28, zfp-2, ztf-16, ztf-17, ztf-3

Set: DNA binding (GO:0003677)
